central nervous system neuron development
Bos taurus, Gene Ontology annotations

The process whose specific outcome is the progression of a neuron whose cell body is located in the central nervous system, from initial commitment of the cell to a neuronal fate, to the fully functional differentiated neuron.

Identifier: GO:0021954
Parent terms: is a neuron development; part of central nervous system neuron differentiation
Child terms with annotated genes: forebrain neuron development (8); olfactory bulb interneuron development (2); central nervous system neuron axonogenesis (9)
Aspect: biological process
Evidence codes: IEA electronic annotation

Genes annotated directly: involved in, IEA (7):
BRINP1, GBA2, MAP2, NOVA2, NPY, NTRK2, TAOK1

Further genes annotated to more specific terms (19):
ARHGAP35, B4GALT6, C5H12orf57, EPHA4, KIFBP, LHX6, LHX8, NFIB, NRP2, PAFAH1B1, PLXNA1, PLXNA3, RAPGEF2, ROBO2, SEMA3E, SPAST, SPTBN4, UQCRQ, WNT5A
